negative regulation of connective tissue replacement
Bos taurus, Gene Ontology annotations

Any process that stops, prevents or reduces the frequency, rate or extent of connective tissue replacement.

Identifier: GO:1905204
Synonyms: down regulation of connective tissue replacement; down-regulation of connective tissue replacement; downregulation of connective tissue replacement
Parent terms: is a negative regulation of tissue remodeling; is a regulation of connective tissue replacement
Regulates: negatively regulates connective tissue replacement
Child terms with annotated genes: negative regulation of connective tissue replacement involved in inflammatory response wound healing (1)
Aspect: biological process
Evidence codes: IEA electronic annotation

Genes annotated directly (1):
- GATA4 (GATA binding protein 4): involved in, IEA

Further genes annotated to more specific terms (1):
- ABI3BP (ABI family member 3 binding protein)
